# P31-FUJ

Organism: Homo sapiens
Source: Harmonizome dataset GDSC Cell Line Gene Expression Profiles
Set type: cell line
Association: gene-cell line associations by differential expression of gene across cell lines
Measurement: gene expression by microarray

High expression (234):
LPO CLEC5A TFDP1 FPR2 BMI1 KPNA3 GFI1 TSPOAP1 TMEM38B LILRA3 CD33 LUC7L2 CYP46A1 MNDA VSIG4 CD69 CLEC2B CAMP CEACAM4 MED4 ARRB2 ZNF518A TUBGCP3 RETN CEBPA
ITGAM RNASEH2B MICU2 ALOX5AP TMBIM4 TBXAS1 FCGR1A RNF6 RNASE3 ZFP36L2 CPAP MTMR6 PPIP5K2 TREM2 TPP2 KCNMB1 COMMD8 HOXA6 TFEC CX3CR1 STAR MYCBP2 RBM26 GSG1 NEK3
CCL23 EXOSC8 BIN2 TGDS RNASE2 GPR18 LIN7C ITGB1BP1 BRCA2 MS4A3 MTMR4 RAD51D N4BP2L1 UPB1 ASNSD1 SPAG6 ERCC5 CARD8 H1-4 SUPT20H WDR41 LCP1 BPI CTSG FFAR2
AZU1 ORM1 API5 SLAMF8 HOXA9 ATP8B4 CDK8 TSNAX SERPINB10 PILRA FOLR3 SERPINB8 PIK3CG EAF2 C3AR1 DIAPH2 APAF1 NDUFA5 DCP2 THBS4 FUT4 ACTR2 ZMYM2 SEC24D CCL5
NXT2 ZNF277 LMO2 AIF1 CXCR2 AFF2 RASSF4 SUCLA2 COMMD3 RECK HAL LILRA2 ING1 NOL12 GIT2 NLRP3 POLE3 SLCO4C1 ALG5 RCBTB2 LST1 GMCL1 NXPE3 HSD11B1 CFD
PRTN3 LAT2 ITGB2 MS4A6A ZCCHC2 PCYOX1L FPGT PAPOLG SLC2A9 TYROBP CAT MGA FCER1G FLI1 CACNA2D3 SPI1 RASSF2 IL6R NME8 CYBB ELANE CCT6B CD1D TRIM21 ITGAX
ESD GPALPP1 NFE2 ZNF248 CD93 DRC8 ATF1 CEP83 TMX1 NAGA MATK TBC1D5 CCR2 LYL1 TMEM168 CPSF4 UFM1 SPG11 ZNF264 LTC4S TM9SF2 KBTBD11 CHCHD3 CTR9 FGL2
UBA2 ACADM AMPD3 PRKCD NKG7 TOR1AIP1 CST7 RB1 SMARCA2 OSTF1 ZDHHC6 PCDH12 CCNT2 WBP4 TENT5A MKRN1 DNAJC1 LSM14A ANKRD27 MYO1F IFRD1 CSF3R AK2 IPCEF1 WT1
TRIM13 ICAM4 IL18RAP SLC2A5 FLT1 CCDC22 UCHL3 CSGALNACT2 PPA2 NXF3 CSF1R HOXA5 ELF1 N4BP2L2 IRF8 SIRPB1 PKP4 FLT3 MMP9 HHEX DMXL2 LAIR1 PSTPIP2 IL17RA SSBP1
MSH5 CD244 ITGA4 DR1 VPS13C AKAP11 FES ADGRE2 YEATS4

Low expression (465):
FKBP14, ADNP2, BBS7, NSMF, LRP6, UGGT2, AGAP1, ATP11B, SH2D4A, ZNF10, AKR1B1, REM1, SNAP25, IFT54, ZNF532, TRPA1, ADAM19, SYT12, GARRE1, SGSH, CDH9, GGH, HBA2, ANXA5, NUAK1,
SERPINH1, SNX7, WASF3, NPPA, WIPI2, FLOT1, SPAG4, SDC3, ANXA2P1, CRYBA4, ARHGEF4, ARHGEF12, CCNC, RAI14, STYK1, RAC1, UBE2E3, CDK16, FETUB, PELI1, VTN, AFAP1, THSD4, ASPH, EHHADH,
AVIL, GJC2, H2AC11, UBFD1, HSD17B2, PARD3, AMN, MLF1, PMP22, ITGB8, GREB1, INSL3, USP46, CNNM4, KCTD3, CTPS2, GCKR, IQCK, HOXB6, OLFML3, ANKRD2, TPBG, GPRC5C, LRP2BP, NRIP1,
H2AC6, SPSB1, EGLN1, ZNF335, TRPV4, PTPRD, PSMD1, PYCR1, SLC35F2, TCAP, ARG2, LMAN1L, CDS1, APOL3, PSG6, PFN2, DUSP1, SPO11, HEY1, ASB4, UNC13B, H2BC21, FBXL2, FCN3, SFRP1,
PTCH1, DNAJC11, CHN2, IFT22, INHA, SPAG16, GALNT11, ARTN, LIFR, MYL10, CCDC40, PLS3, KDELR2, RHOBTB1, LOX, ADRM1, SVEP1, INTS1, CAP2, AVPR1A, PTPN13, TBX4, SUSD4, OTULINL, ADORA1,
PEX10, EIF5A2, IER3, EIF2AK1, AOC2, MEIS3P1, SMAD5-AS1, SMAD1, RND2, CST1, DALRD3, TRPV5, TLE1, SPP2, KCNA1, RAPGEF5, EPB41L4A, SLC35D2, CHRNA3, UCP3, POU3F2, MYO6, SEMA6D, ATF5, UCP1,
TRIO, NCKAP1, AKAP12, ATP6V1B1, DZIP1, HOMER1, OSBPL1A, DNAAF5, SERPINC1, PPP1R13B, PAWR, HOXB7, CRISP1, DGCR6L, MAP3K13, MYH6, B3GALT5, WNT7A, ULK2, OXT, PLLP, KCNQ2, SENP3, CXCL9, RAB32,
ST18, DOCK9, HLA-DOA, H4C8, CLDN16, RALGPS2, CEP104, NEU2, SAA1, DPY19L1P1, SLC25A4, SNAP91, ETNK2, USH1C, TPSAB1, WNT2, MMP15, SLC6A14, CABYR, CETP, PDLIM4, ANGPTL7, GTF2IRD1, TSEN34, LMX1B,
HBA1, PBX1, MPRIP, SUN1, CPZ, CCN4, CHRNB4, CTNND2, AKR1C3, NOTCH3, CEP112, FAM153A, GIGYF2, KCNN3, EXT1, CTF1, EEF1A2, SARDH, AK1, SEMA3C, GPC4, SYNE2, VPS45, DNAJB2, RNF20,
NHERF2, PNLIP, S1PR5, CTBP2, MAP3K10, POGLUT2, ARHGAP10, PVR, PDZD2, TMEM176B, AVPR2, KCNA4, ATG4B, GRIK5, TECTA, NBL1, LRRC47, SEPTIN10, ABCD2, PSG3, GPR17, TNS4, IGF2BP2, CACNA1B, DNAI1,
MECOM, SORT1, AOC3, NPR3, CCDC71, XK, BCL2L1, PSG9, PCDHB6, BAIAP2, NAT2, APOD, MLXIPL, MATCAP2, HSPA4L, KLF11, FGD6, PTPRZ1, CNOT9, ALOX15B, TULP3, PRRG1, TIMP4, IGF2BP3, ARHGEF11,
KCNG1, ARHGDIG, TRIP12, SPAG11B, PLEKHH3, GLYAT, GH2, MYH7B, ID3, COL4A3, SIPA1L1, BMPR1B, DIRAS2, DNM3, FOXN1, PHLDA2, PAX9, DUOX2, MTSS1, FMO3, ECM2, HOXD13, CHAC1, BBS9, FBXO17,
DSCR4, CTTN, MUC13, KCNH2, KCNJ9, SPATS2L, KLK8, KALRN, CYB5R2, VCP, SYDE1, SECTM1, TSPAN4, OSR2, BARX1, RGR, NQO1, RND3, AKR1C2, RFX1, SNTB2, OR7E19P, ARMC9, RASAL1, HSPB8,
NPEPPS, CYFIP1, ISLR, CCN2, PODXL, FKBP1B, CACNG1, GEM, DRG2, FAM50A, CSRNP3, MMP11, UPK3A, LEFTY2, CYTH3, COPS8, RARB, CKAP4, ZFYVE9, DMPK, ACTL7A, ANP32CP, GFOD2, ST7, SLC22A11,
RRAD, ACOT7, CFAP70, MAGI1, ZNF507, FRAS1, FAM50B, CUL3, DVL1, KLK12, SASH1, CYB5R3, TUBB3, COL1A1, CDC14B, KRTAP5-8, GOLIM4, C2, HHLA2, GULP1, CLCN4, OR2W1, EPHB3, RCAN2, KCNC3,
SCG2, DHX32, PHKG1, PTPRK, ASS1, DDO, H2BC5, CRABP1, BAALC, TCP11, HOXB3, ZNF460, GPRASP3, CBR1, AQP1, APOA4, DSG1, SERPINB4, EN2, EPHB2, GPR20, PRG3, FGF8, S100A14, ROBO4,
TNNT2, CFB, PHLDA3, TAX1BP1, PI3, TLE2, CEACAM8, OR51E2, CYP2C9, GPATCH4, NR2F2, GFM1, SLURP1, PRR15L, TFAP2A, HSD17B3, STX1A, SAGE1, GABRD, RARG, CTRB2, PIP5K1A, KCNJ6, GPKOW, RBMS3,
TP63, RNF216, ATP9A, CADPS2, RAB30, BACE2, P3H2, PKP1, SERPINA5, FERMT2, PTK2, PALS2, KANK1, ZIC1, EMP2, GRIA2, SLC30A10, PTPN3, ANXA2P2, CFI, LY6G6D, LYPD1, ATG14, DIO3, LZTFL1,
ABCA11P, FZD3, DDIT3, CTSA, DDR1, TACR3, KANK3, PSAT1, RND1, UNC45A, ME3, TRAF4, LCT, RGS17, NRP1
